increased level of histone gene mRNA during vegetative growth
Schizosaccharomyces pombe, PomBase single-locus phenotype annotations

A cell phenotype observed in the vegetative growth phase of the life cycle in which the amount of one or more histone RNAs measured in a cell is higher than normal (i.e. lower than observed in wild-type cells). Histone RNAs are transcribed from genes encoding histones.

Identifier: FYPO:0006413
Synonyms: increased level of histone gene RNA during vegetative growth; increased level of histone gene transcripts during vegetative growth
Parent terms: is a increased RNA level during vegetative growth
Child terms with annotated genes: increased level of histone gene mRNA during mitotic interphase (3); increased level of histone gene mRNA during mitotic S phase (1)

Genes whose perturbation gives this phenotype (1):
- ams2 (GATA-type transcription factor Ams2): ams2+ (wild_type, Overexpression, transcript expression level) PMID:17452352; ams2+ (wild_type, Overexpression, transcript expression level) PMID:27901072

Further genes annotated to more specific terms (2):
hip1, slm9
